aureus
Homo sapiens, Harmonizome dataset GeneRIF Biological Term Annotations

Set type: biological term
Association: gene-biological term associations from literature-supported statements describing functions of genes
Measurement: association by literature curation

Genes (119):
CCL20, IL10, POMC, DEFB105B, PLAU, HBG2, MBL2, TNF, PC, HRG, DEFB103B, PLA2G2A, EGFR, PDCD1, RAB5A, APOB, CXCL2, CXCL13, CFH, C4BPA, NLRP3, TLR2, FUT2, DEFA1B, TIMD4,
CAMP, LTF, NOD2, IL4, NQO1, DEFB114, PIK3C3, AGER, C3, DEFA1, KRT10, IL1B, PTAFR, CXCL12, ADAM17, CXCL11, RHOA, ABO, IFNB1, MAPK11, IL18, DEFB103A, CCL11, CCL18, DCD,
STXBP2, IL7R, ABCB1, CD14, MED4, ITGAM, CFB, TNFRSF1A, RNASE7, MMP9, NFKB1, TLR4, FOXP3, VEGFA, AKT1, CCL17, IL6, CFTR, APP, CXCL14, CXCL3, DEFB4A, CCL21, DEFB106B, CCL22,
DEFB4B, FGA, GNLY, PLG, CCR5, CXCL8, S100A7, XCL1, IL17A, ITGA5, BPIFA1, CXCL10, NCF4, HSPA8, IL2RA, VCL, DEFA5, ITGB1, ICAM1, SERPING1, DEFB105A, CD274, DEFB1, MASP1, FN1,
PIK3CA, OLFM4, CCL1, IRAK4, F3, MCL1, IL13, IFNG, DEFB106A, CR2, CTSG, DEFA3, DEFB126, CXCL1, ITGB2, IDO1, HIF1A, IL17C, CCL25
